Organism: Homo sapiens
Source: Harmonizome dataset PFOCR Pathway Figure Associations 2023
Set type: pathway

Genes (7):
FADD, RELA, TNF, TRADD, TRAF1, TRAF2, XIAP

Set: PMC3087899__F6
NFKB pathway activation via death receptor signaling (Pathway Figure Optical Character Recognition, )
Study: PMC3087899
Link: https://pfocr.wikipathways.org/figures/PMC3087899__F6.html
